Gene list: PMC9904760-elife-79363-supp2.xlsx-MDS1-Gene MECOM
Species: Homo sapiens
Database: Enrichr library Rummagene transcription factors
Study: PMC9904760
Set type: gene sets mined from supplementary tables of open-access papers
Resource: https://rummagene.com/

Genes (1358):
ABI3, ACAP1, ACTB, ACTG1, ACTR2, ACTR3, ACY3, ADA, ADAM28, ADD3, ADRB2, ADSL, AHR, AHSP, AIF1, AIG1, AIP, AK1, AKAP17A, AKAP17BP, AKAP9, AKR1A1, AKR1B1, AKR1C1, AKR1C2,
AKR1C3, AKR1C4, AKR7A2, AKR7A3, AKR7L, ALAD, ALDH1A1, ALDH2, ALOX5AP, AMMECR1, ANAPC11, ANAPC16, ANGPT2, ANK1, ANKRD28, ANP32A, ANP32B, ANP32CP, ANXA1, ANXA11, ANXA2, ANXA2P2, ANXA5, AP1S2, AP2M1,
AP2S1, APBB1IP, APLP2, APOBEC3B, APOBEC3D, APOBEC3F, APOBEC3G, APOBEC3H, APOC1, APOE, APP, ARHGAP15, ARHGAP4, ARHGDIA, ARHGDIB, ARID5A, ARL6IP1, ARMH1, ARPC1B, ARPC2, ARPC3, ARPC4, ARPC5, ARPC5L, ARV1,
ASF1B, ASPM, ASRGL1, ATAD2, ATF7IP2, ATG3, ATOX1, ATP1B1, ATP5F1A, ATP5F1B, ATP5F1D, ATP5F1E, ATP5F1EP2, ATP5IF1, ATP5MC1, ATP5MC3, ATP5ME, ATP5MF, ATP5MG, ATP5MGL, ATP5MK, ATP6V0D1, ATP6V0E1, AUP1, AURKA,
AURKB, AVP, B2M, B3GNT2, BACE2, BATF3, BBLN, BBX, BCL11A, BCL2, BEX1, BEX2, BID, BIN1, BIN2, BIRC5, BLNK, BLOC1S1, BLVRA, BLVRB, BOLA3, BOP1, BRD2, BRK1, BSG,
BST2, BTG1, BTG2, BUB1, BUB3, BUD31, C1QBP, C1QTNF4, CA1, CA2, CACNA2D3, CACYBP, CALCOCO2, CALHM6, CALM1, CALM2, CALM3, CALR, CAMLG, CAMP, CANX, CAP1, CAPG, CAPZA2, CAPZB,
CARD19, CARHSP1, CASP1, CASP3, CAST, CAVIN2, CCDC107, CCDC112, CCDC167, CCDC18, CCDC186, CCDC28B, CCDC34, CCDC50, CCNA2, CCNB1, CCNB2, CCND3, CCNI, CCT2, CCT5, CCT6A, CD164, CD180, CD2,
CD200, CD22, CD2AP, CD320, CD33, CD34, CD36, CD37, CD38, CD44, CD47, CD48, CD52, CD53, CD59, CD63, CD68, CD69, CD74, CD79A, CD79B, CD81, CD82, CD84, CD86,
CD9, CD96, CD99, CDC20, CDC25B, CDC42, CDC42BPA, CDCA2, CDCA3, CDCA7, CDCA8, CDK1, CDK2AP2, CDK4, CDKN2D, CDKN3, CEBPA, CEBPD, CEBPE, CELF2, CENPA, CENPE, CENPF, CENPM, CENPU,
CENPW, CEP70, CFAP119, CFD, CFL1, CFP, CHCHD2, CHCHD2P9, CHMP5, CIAO2B, CIRBP, CISD2, CITED2, CKAP2, CKAP2L, CKAP5, CKB, CKLF, CKS1B, CKS2, CLEC11A, CLEC12A, CLEC4A, CLEC9A, CLSPN,
CLU, CMAS, CNDP2, CNPY3, CNRIP1, CNTRL, COMMD3, COMMD6, COMMD8, COPE, COPS3, COPZ1, CORO1A, CORO1C, COTL1, COX17, COX5A, COX5B, COX6A1, COX7B, COX8A, COXFA4, CPVL, CREG1, CRELD2,
CRHBP, CSF1R, CSF2RB, CSF3R, CST3, CST7, CSTA, CSTB, CTNNBL1, CTSB, CTSC, CTSG, CTSH, CTSL, CTSS, CTSV, CTSZ, CXCR3, CXCR4, CYB561D2, CYBA, CYBB, CYBC1, CYC1, CYCS,
CYFIP2, CYRIB, CYSLTR1, CYTH4, CYTL1, DAB2, DAD1, DBF4, DBI, DBNL, DCAF7, DCK, DCPS, DCTN3, DDAH2, DDIT4, DDX21, DDX39A, DDX5, DECR1, DEK, DENND6B, DEPDC1, DEPDC1B, DERL3,
DHFR, DHFR2, DHRS11, DHRS7, DLGAP5, DMAC1, DNAJA1, DNAJC1, DNAJC15, DNAJC19, DNAJC8, DNAJC9, DNPH1, DNTT, DPM2, DRAP1, DTD1, DTWD2, DTYMK, DUSP23, DUT, DYNLL1, EAF2, EBF1, EBNA1BP2,
ECH1, ECHS1, EEF1E1, EEF2, EFNA1, EGFL7, EGR1, EIF1AX, EIF1AY, EIF3A, EIF3B, EIF3D, EIF3E, EIF4A2, EIF4EBP1, EIF4G2, EIF5A, EIF5AL1, ELANE, ELOB, ELOC, EMB, EMC9, EMP3, ENG,
ENHO, ENO1, ENSA, ENY2, EPCAM, EPOR, EPSTI1, EPX, ERCC1, EREG, ERG, ERICH1, ERN1, ERP29, ETFB, EVI2A, EVI2B, EVL, EXOSC8, EZH2, EZR, FABP5, FABP5P3, FAM107B, FAM162A,
FAM178B, FBXO7, FBXW7, FCER1A, FCER1G, FCGRT, FCHSD2, FCRLA, FDFT1, FECH, FEN1, FERMT3, FGL2, FGR, FHL2, FKBP11, FKBP2, FKBP4, FKBP8, FLNA, FLT3, FNBP1, FOS, FOSB, FSCN1,
FTH1, FTL, FUS, FUT7, FXN, FXYD5, FYB1, GABARAPL2, GADD45A, GADD45GIP1, GAL, GAPDH, GAPT, GAR1, GART, GATA1, GATA2, GCSH, GFI1B, GFUS, GGH, GIMAP1, GIMAP7, GINS2, GJA4,
GLIPR1, GLRX, GLRX3, GLUL, GMFG, GNAI2, GNAS, GNB2, GNG11, GNG7, GPR171, GPR18, GPR183, GPSM2, GPSM3, GPX1, GPX4, GRB2, GRN, GRPEL1, GSDMD, GSN, GSTO1, GSTP1, GTF2A2,
GTF3C6, GTSE1, GUCY1A1, GYPA, GYPB, GYPC, GYPE, H1-0, H1-2, H2AC25, H2AC4, H2AC8, H2AX, H2AZ1, H2AZ2, H3-3A, H3-5, H4C1, H4C11, H4C12, H4C13, H4C14, H4C15, H4C16, H4C2,
H4C3, H4C4, H4C5, H4C6, H4C8, H4C9, HACD1, HAGH, HBA1, HBA2, HBB, HBD, HBQ1, HBS1L, HCLS1, HCST, HDAC7, HDC, HEBP1, HELLS, HEMGN, HERPUD1, HES6, HHEX, HHIP,
HIGD1A, HIGD2A, HIGD2B, HINT2, HJURP, HK1, HLA-DMA, HLA-DMB, HLA-DQA1, HLA-DQA2, HLA-DQB1, HLA-DQB2, HLA-DRA, HLA-DRB1, HLA-DRB3, HLA-DRB4, HLA-DRB5, HMBS, HMG20B, HMGA1, HMGB1, HMGB2, HMGB3, HMGN1, HMGN2,
HMGN3, HMGN5, HMMR, HNRNPA0, HNRNPA2B1, HNRNPA3, HNRNPAB, HNRNPC, HNRNPCL1, HNRNPCL2, HNRNPCL4, HNRNPD, HNRNPDL, HNRNPH3, HNRNPK, HNRNPM, HNRNPR, HNRNPU, HOPX, HOXA9, HP1BP3, HPGD, HPGDS, HPS4, HS3ST1,
HSD17B10, HSD17B11, HSD3B7, HSH2D, HSP90AA1, HSP90AA4P, HSP90B1, HSP90B2P, HSPA1A, HSPA5, HSPA8, HSPB1, HSPD1, HSPE1, HTRA2, HYAL3, ICAM4, ID2, ID3, IDH2, IDH3A, IER2, IFI27, IFI27L1, IFI27L2,
IFI44L, IFITM2, IFITM3, IFRD2, IGFBP2, IGFBP7, IGLL1, IGLL5, IGSF6, IKZF1, IL10RB, IL16, IL18, IL1B, IL2RG, IL3RA, IL7R, ILF2, IQGAP1, IQGAP2, IQSEC1, IRAG2, IRF1, IRF2BP2, IRF7,
IRF8, ISOC2, ITGA2B, ITGAX, ITGB2, ITGB7, ITM2A, ITM2B, ITM2C, JAML, JCHAIN, JPT1, JTB, JUND, JUP, KBTBD11, KCNAB2, KCNE5, KCNH2, KCNMB1, KCTD12, KCTD5, KIAA0930, KIF14, KIF15,
KIF17, KIF20A, KIF20B, KIF22, KIF23, KIF2A, KIF2C, KIF4A, KIF4B, KIFC1, KLF1, KLF6, KNL1, KNSTRN, KPNA2, KRT18, LAIR1, LAIR2, LAMTOR1, LAMTOR4, LAP3, LAPTM4A, LAPTM4B, LAPTM5, LAT2,
LBR, LCP1, LDB1, LDLRAD4, LEPROT, LGALS1, LGMN, LIMD2, LIMS1, LITAF, LMNA, LMO4, LPCAT3, LPXN, LRRFIP1, LSM3, LSM4, LSM5, LSP1, LST1, LTA4H, LTB, LXN, LY86, LY9,
LYAR, LYST, LYZ, MACROH2A1, MAD2L1, MAGED2, MAL, MAN1A1, MANF, MAP1A, MAPKAPK2, MAPKAPK3, MARCHF1, MARCKSL1, MBOAT2, MBOAT7, MCL1, MCM5, MCUB, MDH2, MDK, MED13L, MEF2A, MEF2C, METAP2,
METTL5, MGAT1, MGST1, MGST2, MGST3, MICOS10, MIF, MIF4GD, MINPP1, MIS18BP1, MKI67, MLEC, MLLT11, MLLT3, MND1, MNDA, MORF4L1, MOSPD3, MPC2, MPDU1, MPEG1, MPIG6B, MPO, MPP1, MPST,
MRPL12, MRPL13, MRPL14, MRPL16, MRPL2, MRPL20, MRPL21, MRPL22, MRPL27, MRPL28, MRPL3, MRPL33, MRPL37, MRPL4, MRPL41, MRPL47, MRPL51, MRPL52, MRPS15, MRPS2, MRPS25, MRPS34, MS4A1, MS4A2, MS4A3,
MS4A4A, MS4A4E, MS4A6A, MS4A6E, MSI2, MT-CO2, MT-CO3, MT-CYB, MTCH2, MTDH, MTHFD2, MTLN, MTMR11, MTMR14, MTX1, MX1, MX2, MXD3, MYB, MYCBP2, MYCT1, MYDGF, MYL12A, MYL12B, MYL6,
MYLK, MYO1F, MZB1, MZT1, NAA10, NAA38, NAALADL1, NACA, NAGK, NAP1L1, NAPA, NARF, NBEAL2, NCAPH, NCF1, NCF1B, NCF1C, NCOA4, NDC80, NDFIP1, NDRG2, NDUFA1, NDUFA2, NDUFA6, NDUFA8,
NDUFA9, NDUFAB1, NDUFAF3, NDUFAF8, NDUFB2, NDUFB4, NDUFB6, NDUFB8, NDUFB9, NDUFC1, NDUFS5, NDUFS6, NDUFS7, NDUFS8, NDUFV2, NEGR1, NEK2, NFE2, NFIA, NFIB, NFKBIA, NHERF1, NHP2, NIBAN3, NIPSNAP2,
NKG7, NME1, NME4, NMNAT3, NMU, NOL7, NOP10, NOP16, NPC2, NPDC1, NPW, NR3C1, NREP, NSFL1C, NT5C, NTAN1, NUCB2, NUCKS1, NUCLEOLIN, NUDC, NUDT1, NUDT5, NUF2, NUP210, NUSAP1,
OAS1, OAT, OAZ1, OCIAD2, OFD1, ORAI3, OTULINL, P4HB, PA2G4, PAFAH1B3, PAG1, PAK1, PAK1IP1, PARK7, PARP10, PARVB, PARVG, PAXX, PBX1, PCCB, PCLAF, PCNA, PDAP1, PDCD4, PDE7A,
PDIA4, PDIA6, PDLIM1, PDZD8, PFDN5, PFDN6, PFN1, PGAP4, PGLS, PHACTR1, PHB1, PHF19, PHGDH, PIM1, PIN1, PIP4P1, PKIG, PKM, PLA2G12A, PLAC8, PLAUR, PLD4, PLEK, PLEKHO1, PLIN2,
PLIN3, PLK1, PLP2, PNISR, PNMT, PNN, POLE4, POLR1D, POLR2C, POLR2E, POLR2F, POLR2L, POMP, POP7, POU2F2, PPA1, PPA2, PPIA, PPIB, PPM1J, PPM1K, PPOX, PPP1CA, PPP1R14A, PPP1R14B,
PPP1R18, PPP4C, PRAM1, PRC1, PRDX1, PRDX2, PRDX4, PRELID1, PRG2, PRKCB, PRKD2, PRMT1, PRMT7, PRR11, PRSS57, PRTN3, PSMA4, PSMA5, PSMB1, PSMB2, PSMB3, PSMB5, PSMB6, PSMB8, PSMB9,
PSMD8, PSME1, PSME2, PSMG1, PSRC1, PTGES3, PTGS1, PTMA, PTPRC, PTPRE, PTPRS, PTTG1, PTTG1IP, PTTG2, PTTG3P, PYCARD, PYCR1, PYHIN1, PYURF, RAB11A, RAB13, RAB31, RAB32, RABAC1, RAC1,
RAC2, RACGAP1, RAD21, RAD23A, RAD51AP1, RAN, RANBP1, RASD1, RASGRP2, RBMX, RBX1, RCL1, RCSD1, REEP5, REPIN1, RETREG1, REXO2, RFESD, RGS18, RGS19, RHAG, RHEB, RHOA, RHPN1, RIF1,
RILP, RIPOR2, RNASE2, RNASE3, RNASE6, RNASEH2B, RNASEH2C, RNASET2, RNF130, RNF168, RNF26, RNH1, RPA3, RPL22, RPL28, RPL36A, RPL36AL, RPL5, RPL8, RPLP1, RPLP2, RPS11, RPS14, RPS16, RPS19,
RPS26, RPS26P11, RPS28, RPS6KA4, RRM2, RRP7A, RRP7BP, RUBCNL, RUNX1, RUNX2, RUVBL2, S100A10, S100A11, S100A4, S100A6, S100B, S100Z, SACK1A, SAMHD1, SARAF, SASH3, SAT1, SCPEP1, SCT, SDF2L1,
SEC11A, SEC61B, SEC61G, SEL1L3, SELENOP, SELENOS, SELL, SEMA4A, SEPTIN1, SEPTIN6, SEPTIN9, SERBP1, SERF2, SERP1, SERPINB1, SERPINB6, SERPINB8, SERPING1, SF3B5, SFPQ, SGO1, SGO2, SH2D3C, SH3BGRL, SH3BGRL3,
SH3BP1, SH3KBP1, SHD, SHTN1, SIGLEC6, SIGMAR1, SIRAL2, SIVA1, SKA2, SKAP2, SLAMF7, SLC25A37, SLC25A39, SLC25A5, SLC29A1, SLC39A3, SLC39A4, SLC39A8, SLC40A1, SLC43A3, SLC45A3, SLC75A1, SLIRP, SMAGP, SMARCB1,
SMC1A, SMC2, SMC4, SMDT1, SMIM1, SMIM10L1, SMIM12, SMIM14, SMIM24, SMS, SNCA, SND1, SNORC, SNRNP25, SNRPB, SNRPD1, SNRPD3, SNRPF, SNRPG, SNRPGP15, SNRPN, SNU13, SNURF, SOCS2, SOCS3,
SOD1, SOD2, SOX4, SP110, SPACDR, SPARC, SPCS1, SPI1, SPIB, SPINK2, SPNS3, SRGN, SRI, SRP14, SRP9, SRRD, SRRM2, SRSF10, SRSF3, SRSF4, SRSF5, SSB, SSBP1, SSBP2, SSR2,
SSR3, SSR4, ST13, ST13P4, ST13P5, ST6GALNAC4, STING1, STK17B, STK25, STMN1, STOML2, STRADB, STX7, STXBP2, STXBP6, SUB1, SUCNR1, SUMO2, SUPT16H, SUPT3H, SYK, SYNGR1, SYPL1, TACC3, TAF7,
TAF9, TAFA2, TAGLN2, TAOK3, TAP1, TARS1, TASL, TBCB, TBCD, TCF4, TCL1A, TENT5A, TESC, TESPA1, TFR2, TFRC, TGFB1, TGFBI, THEMIS2, THOC3, TIFAB, TIMM10, TIMM13, TIMM17A, TIMM50,
TIMM8B, TIMP1, TK1, TKT, TLCD4, TLN1, TM4SF1, TM9SF2, TMA7, TMA7B, TMBIM6, TMED10, TMED9, TMEM109, TMEM141, TMEM14B, TMEM14C, TMEM14DP, TMEM14EP, TMEM258, TMEM50A, TMEM71, TMPO, TMSB10, TMSB4X,
TNFAIP2, TNFAIP8, TNFRSF1A, TNFSF10, TNFSF13B, TNNI2, TOMM22, TOP1, TOP2A, TPGS2, TPI1, TPM1, TPM4, TPRKB, TPSAB1, TPSB2, TPT1, TPT1P8, TPX2, TRA2B, TRABD, TRAF3IP3, TRAP1, TRAPPC1, TRIM28,
TROAP, TSC22D1, TSPAN17, TSPO, TST, TSTD1, TTC27, TUBA1A, TUBA1B, TUBA1C, TUBB, TUBB2A, TUBB4B, TUFM, TWF2, TXN, TXN2, TXNIP, TXNL1, TYMP, TYMS, TYROBP, U2SURP, UBA52, UBAC1,
UBASH3B, UBB, UBC, UBE2C, UBE2E2, UBE2E3, UBE2F, UBE2J1, UBE2L3, UBE2L5, UBE2S, UBL5, UBL7, UCP2, UGCG, UHRF1, UNC93B1, UQCC2, UQCR10, UQCR11, UQCRC1, UQCRQ, UROD, UROS, USF2,
USP18, USP41P, UVRAG, VAMP2, VAMP5, VAMP8, VAPA, VASP, VAT1, VDAC3, VIM, VPREB1, VPREB3, VPS29, WDFY2, WDFY4, WDR74, WDR83, WSB1, XBP1, YBX1, YIF1B, YWHAB, YWHAZ, ZBTB16,
ZCCHC7, ZDHHC12, ZEB2, ZFP36, ZFP36L1, ZNF706, ZNRD2, ZWINT
